Organism: Homo sapiens
Source: Enrichr library PFOCR Pathways 2023
Set type: genes read from a pathway figure of a published paper
Resource: https://pfocr.wikipathways.org/

Genes (9):
SRF, CD14, DAO, EGF, ECSIT, MAX, MPI, DAXX, FLNA

Gene list: PMC4303155 F2
Study: PMC4303155
